Organism: Saccharomyces cerevisiae S288C
Source: Gene Ontology annotations
Aspect: molecular function
Evidence codes: IDA direct assay; IGI genetic interaction; IMP mutant phenotype; IPI physical interaction

Genes annotated directly (10):
- ATP12 (ATP synthase complex assembly protein ATP12): enables, IPI with ATP1 (has input ATP1) PMID:10747017
- RPT4 (proteasome regulatory particle base subunit RPT4): enables, IDA PMID:11418596
- VPS27 (ESCRT-0 subunit protein VPS27): enables, IPI with HSE1 PMID:17543868
- SRB2 (Srb2p): enables, IGI with RPO21 PMID:2693207
- AIP5 (Aip5p): enables, IPI with SPA2 PMID:31362951; IPI with BUD6 PMID:31362951
- HSE1 (ESCRT-0 subunit protein HSE1): enables, IPI with VPS27 PMID:17543868
- NRD1 (Nrd1 complex RNA-binding subunit): enables, IDA PMID:18660819
- RPT6 (proteasome regulatory particle base subunit RPT6): enables, IDA PMID:7870180
- PAM16 (import motor complex subunit PAM16): enables, IDA PMID:16105940
- SEN1 (DNA/RNA helicase SEN1): enables, IDA PMID:22286094; IMP PMID:22286094

Further genes annotated to more specific terms (9):
ATG13, HSP82, KAP95, PEP4, SCS2, SPT15, SRP1, STE11, STE50

GO term: protein domain specific binding
Binding to a specific domain of a protein.
Identifier: GO:0019904
Synonyms: protein domain-specific binding
Parent terms: is a protein binding
Child terms with annotated genes: TPR domain binding (1); SAM domain binding (2); FFAT motif binding (1); armadillo repeat domain binding (1); disordered domain specific binding (4)
